# Gastrointestinal Stromal Tumors

Organism: Homo sapiens
Source: DisGeNET, all sources
Class: Neoplastic Process

Score 0.3 or more (50):
KIT, PDGFRA, SDHB, SDHC, SDHA, BRAF, KRAS, DMD, GLI1, FOXF1, GLI3, RHOA, CD3E, CTNNA1, GLI2, NDST1, IHH, NPC1, PTCH1, RB1, RPL24, SMO, TGFBR2, TULP3, IFT88,
DYRK2, PTCH2, KIF3A, C2CD3, IFT172, ELP4, B9D1, ZBTB11, STK36, SALL3, HIPK2, NME7, CDON, IFT52, SUFU, RAB23, HHAT, CC2D2A, HHIP, TMEM231, GLIS2, DISP1, BOC, TMEM17, HIPK1

Score 0.1 to 0.3 (32):
NF1, SDHD, MS4A1, AKT1, CD19, CD34, CD81, CDKN2A, CR2, SARDH, EGFR, ETV1, IGF1R, NFKB1, NFKB2, NTRK1, PDGFRB, PIK3CA, PIK3CB, PIK3CD, PIK3CG, PRKCD, SORD, TP53, VEGFA,
TNFSF12, SDS, TNFRSF13B, ICOS, ANO1, TNFRSF13C, H3P10

Score below 0.1, mostly text-mined (456):
S100A1 S100B BCL2 HSP90AA1 IGF1 ABL1 DES ERBB2 KDR KITLG PRKCA PRKCB PRKCQ PRRT2 ACTB CTNNB1 MET PTEN SST VIM PROM1 SMUG1 SGSM3 CD274 KCTD12
BMI1 CD44 E2F1 HTC2 MAX MDM2 NF2 NTRK3 PDE3A MAP2K7 PSMD9 AURKA TERT EZR GRAP2 ABCG2 NES MIR221 HOTAIR AXL CCK CDH1 CDK4 CDKN2B ENG
ETV6 FGFR1 FOLH1 HIF1A IFI27 MMP2 MTTP MYC RAD51 SKP2 VHL ZNRD2 DCTN6 ZNF629 TMED7 ZNF44 ZNF436 ZNF501 ZNF569 ZNF763 TICAM2 MIR125A MIR222 TMED7-TICAM2 COMMD3-BMI1
LOC110806263 H3P23 ANXA5 BIRC5 ARNT CCND1 BCR CCND3 CD68 CDK2 CTSL FASN FGF2 FGF4 FLT3 MTOR H2AX IGF2 INSR MEN1 MGMT MKI67 MLH1 MMP9 PEBP1
PCNA ABCB1 RET SNAI2 SMARCB1 FSCN1 SPP1 THAS TYK2 ABCB6 PTPN18 DKK4 SETD2 KDM4D MIB1 CIAO2A CTHRC1 CCDC26 NCR3 MIR494 IRAIN AKT2 ALK AMPD3 AMPH
ANGPT1 ANGPT2 APBA1 APBA2 APC XIAP AREG ATM ALDH7A1 BCL6 BID BMP1 FOXL2 BRCA1 BRCA2 BSG BTC KLF5 CA8 CA11 CALCA CALD1 CALM1 CALM2 CALM3
CASP1 CASP4 CBL CCKBR KRIT1 CCNH CD14 CD40 CDK1 CDH2 CDK6 CDKN1A CDKN1B CES1 CGA CHGA CMA1 COPA COX8A MAPK14 CSF1 VCAN NKX2-5 CTAG1B CTLA4
CUX1 CYP1A2 CYP1B1 CYP2C8 CYP3A4 CD55 DIAPH1 DPP4 HBEGF EPHA2 ELK3 EPAS1 EPHB1 EPHB2 EPHX2 EREG ETS1 ETV4 EWSR1 PTK2B FCGR1A FCGR1BP FER FGF3 FGFR3
FOXM1 FOXO1 FLI1 FLT4 GAST FYN GCG CBLIF GIP GJA1 GLS CXCL2 GSTT1 HMGB1 HMOX1 HNF4A TLX2 HOXC@ HES1 HSD11B1 HSP90AA2P HSP90AB1 HSPG2 TNC IFNG
IGFBP3 IGFBP5 IL3 IRF1 ITGA4 JUN L1CAM LDHA LYZ MCL1 MITF MMP1 ABCC1 MTAP MT-CO2 MUC4 MYCN NCAM1 NEDD9 NEFL NFKBIB NOS2 NRAS ROR2 NTSR1
PDCD1 PDCD2 PDE3B PECAM1 PENK PIK3C2A PKM PLCB4 POU2AF1 PPP2R1A PTPA PRCP PRKAR1B MAPK1 MAP2K1 PTGS2 PTK2 PTPN1 PTPRC RAB27B RAF1 RELA RTN1 S100A4 CLEC11A
CCL2 CCL21 CXCL12 SELP SH3BP2 SHH SLC2A4 SLC6A2 SLC16A1 SLC22A4 SLC22A5 SNAI1 SOAT1 SRC SRF SSTR1 SSTR2 STAT3 STIM1 ADAM17 TAT TEK TFRC TIE1 TK1
TK2 TMSB4X TOP2A TPBG TWIST1 UBE2N UROD VDR VEGFC WARS1 WEE1 WT1 XRCC3 CXCR4 BAG6 CCDC6 TKTL1 ARID1A H3C1 H3C4 H3C3 H3C6 H3C11 H3C8 H3C12
H3C10 H3C2 SPARCL1 PIK3R3 PDE8B SOCS1 PER2 MBD2 H3C7 AIP MTA1 SLC16A4 SLC16A3 PDCD5 SLC16A7 MAPKAPK2 KLF4 GLP2R SLIT2 ADIPOQ HAND1 CXCL14 CYTIP NCOR1 DEPDC5
BCL2L11 MSLN YAP1 CRTAP PDLIM5 PDPN CTCF CDC37 MAP4K1 CHEK2 MGLL IKZF3 SLITRK3 ZHX2 TPX2 DAAM1 CIC MGA CRTC1 BRD4 MAPK8IP2 AMACR PRPF31 MCAT SLCO1B3
MCTS1 KCNIP3 PDE11A ADIPOR1 LEF1 DACT1 ZMYND10 ANGPT4 GHRL FXYD5 KRT20 PGPEP1 SLFN12 KIRREL1 FBXW7 CHDH ZNF331 INTS13 CMAS CA10 SALL4 PCDH10 ZNF250 ADIPOR2 TIPE2
CAMKMT CLPTM1L FIP1L1 SPRY4 KCTD10 OBSCN KIRREL3 TRIM63 ORAI1 RITA1 AOC4P AZIN2 LMTK3 CCBE1 PDIK1L PRUNE2 COL22A1 TIGIT CTAG1A KCNRG GADL1 VSIG1 RBPMS2 MALAT1 MIR107
MIR134 MIR137 MIR139 MIR152 MIR17 MIR182 MIR186 MIR21 MIR210 MIR22 MIR28 MIR320A MIR34A MIR17HG ZFAS1 MIR133B MIR148B MIR335 MIR370 MIR449A MIR363 MIR485 MIR518E MIR504 HULC
TEC MIR665 MIR374B FCGR1CP EMSLR MTCO2P12

UMLS: C0238198
